GM1 gangliosidosis type 3
Rattus norvegicus, Rat Genome Database disease ontology annotations

A GM1 gangliosidosis that is characterized by neurodegeneration and mild skeletal changes and with age at onset ranges from 3 to 30 years.

Identifier: DOID:0080489
Synonyms: adult GM1 gangliosidosis; adult-onset GM1 gangliosidosis; Gangliosidosis, Generalized GM1, Adult Type; Gangliosidosis, Generalized GM1, Chronic Type; Gangliosidosis, Generalized GM1, Type 3; Gangliosidosis, Generalized GM1, Type III
Parent terms: is a GM1 gangliosidosis
Evidence codes: ISO sequence orthology

Genes annotated directly (1):
- Glb1 (galactosidase, beta 1): ISO from OMIM; ISO from ClinVar PMID:10737981
